Organism: Homo sapiens
Source: ChEA3 tissue library, circulatory
Content: genes co-expressed with the factor in samples of this tissue

Co-expressed genes (300):
NLGN2, CC2D1A, MED25, MYPOP, ZDHHC8, BCORL1, MAPK7, VPS9D1, CTC-281F24.5, SLC9A1, SCNN1D, ZBTB45, WIZ, SPPL2B, MED15, CEL, DUSP8P5, CSNK1D, MAP2K7, MINK1, RAI1, ZMIZ2, ZNF865, AC112497.1, MAP3K10,
PCGF2, GRN, SCAF1, PIGZ, SCAMP4, RP11-274B21.3, TMEM259, SPHK2, RP11-274B21.4, FAM234A, ENTREP3, TMEM256-PLSCR3, SGSH, INF2, ZNF444, CBARP, SUFU, EVI5L, SEMA4G, GAA, CACNB1, PLD3, NDOR1, LRFN3, GNB3,
TEPSIN, TNFSF12, KAT2A, MMP25, THAP8, FHIP2B, NAA60, TMEM240, SAXO4, IDUA, TUBG2, NCKAP5L, ARSA, NACAD, SLC38A12, C11orf68, SH2B1, ZNF575, DAGLA, MARK4, INCA1, ZNF580, MIER2, ZGLP1, PANX2,
MAN2B1, HSD17B1P1, MOSPD3, CLDN15, DNAJC30, PPP1R12C, ZNF513, GGN, ADAMTS13, ZBTB4, BAHD1, RP11-5A19.5, TMEM175, TBC1D17, PCSK4, LRCH4, MADCAM1, HCG4P3, EPN1, G6PC3, CCDC183, ZDHHC1, ABCG4, GRINA, TMEM143,
GGA3, HSD17B1, CTXN1, PHC1P1, ENGASE, TMEM94, CFAP184, ACBD4, DTX2P1, TMEM184B, CCDC154, WBP2, RAB5C, TBKBP1, NUCB1, RFNG, ALOX12, FAM53A, PDLIM7, FBXL9P, SRC, TSC22D4, FAM167B, NAGLU, AC005077.14,
ULK1, USP21, TESK1, RP11-599B13.6, CYSRT1, SHISA4, DUX4L50, FKRP, OCEL1, SDF4, AC018755.16, CARD9, SUMO2P17, TSPEAR, TRIM62, RGS11, MCOLN1, RRAS, ANO8, CYB5R3, IQSEC2, CLPTM1, AC093162.5, TMCC2, RHBDF1,
TRPV4, FRS3, C11orf91, C19orf81, RP11-989E6.13, ARHGDIA, AC145212.2, TOLLIP, IGSF23, HDAC10, FAM3D, DLG4, ATP6V0C, TRIM46, TICAM1, RNF208, CMTM1, CHAD, GPAA1P1, CCDC92, AC129492.1, SLC39A13, TPBGL, SLC16A13, ZNF692,
TBC1D3D, UBALD1, LENG8, FOXA1, KCTD13, PRKCSH, SIN3B, COL11A2, C17orf100, METTL25B, MGRN1, ZFP41, CTD-2135J3.4, ENG, DLGAP4, ACADVL, GPR137, MAP7D1, RP4-669L17.8, TSNAXIP1, TCF7L1, PNPLA2, SLC9A5, MEN1, SPATA20,
LMTK3, USP20, ATP6AP1, RHBDF2, SLC45A1, LOXL2, NPDC1, RP11-302M6.4, CNOT3, F8A2, CEACAM19, TRIM74, ZBTB7B, RAB11B, RFX1, ARHGAP23, MIR1199, MOB3A, MEF2B, RP11-34P13.16, NYAP1, PRR12, ABHD8, SLC33A2, CHST14,
COASY, GLI4, HCFC1R1, AC006987.6, CLCN7, LPCAT4, SLC4A11, DXO, LTB4R2, PAK4, UCN, ATN1, MNT, RP4-816N1.8, AC003682.17, ZNF524, RIN3, PPP6R1, LRP10, ZNF319, KIF28P, ACAP3, SLC25A35, TNK2, AC004754.3,
FIZ1, TEKT4P2, NPIPB11, REEP6, RHBDD3, PDK2, ATF6B, NAPA, LRRC75B, ZBTB12, FAM90A1, SAMD10, SLC26A11, SPACDR, TH, CTDNEP1, PXN, MBOAT7, PEX11G, IL32, ZNF628, ASMTL, CLSTN3, NFE2L1, PLPPR2,
PCNX3, KMT2B, KRTAP5-2, ATP13A1, CLEC4GP1, DNAJC4, ZYX, PCED1B, CST3, GDF1, BORCS8-MEF2B, RAPGEFL1, RP11-290H9.2, ASIC3, SPRN, PHF1, NCOR2, ZSWIM9, NAT14, RP11-216L13.17, ERCC2, PFN1P6, NRBP2, INPP5J, ANKRD11

Transcription factor: CAMTA2 (calmodulin binding transcription activator 2)
